Organism: Homo sapiens
Source: ChEA3 tissue library, muscle
Content: genes co-expressed with the factor in samples of this tissue

Co-expressed genes (300):
CCR4, PPIL6, NEK5, SEC14L6, KCNG4, SPP2, OR7E94P, ANKS4B, BEND2, RP11-402K9.1, CFAP221, LGSN, RP11-586D19.1, GLRA3, CNR2, MYO3B, TMPRSS11BNL, TTC16, CACNA1A, ZNF99, CD3G, LCN15, SCLY, HRH4, RP11-526A4.1,
AP005901.1, LINC02898, GYG2P1, GTF2IP7, RP11-566K19.12, SYCP1, MRPS17P1, CNGB1, PDCD6IPP2, POU5F1B, UGT1A1, SNTN, MOGAT3, STRC, ZNF675, NPFFR1, RP11-15G8.1, LRRC74B, PRR27, SLC12A1, RP5-1000K24.2, RP11-290L7.5, KLRK1, CYP4F8, ZBTB8B,
ASZ1, CFAP97D1, DNAH9, RP5-1063M23.3, HTN3, DDX25, ACKR2, ANKRD62, CIMIP5, SDR42E1, TDRD12, HTRA4, AC073065.3, SCART1, CRX, EPS15P1, ZNF665, VWA5B1, MS4A10, AP002962.1, NANOG, ZNF430, ZFP42, MEIOC, HSD17B2,
HAMP, FUT9, SHC4, ACOXL, NLRP12, SLC28A2, EPPIN, PRAM1, LY9, NOX5, GLIPR1L2, EYS, SACK1F, RP11-749H20.3, NWD1, HERC2P4, ADH4, KIR3DX1, ERICH3, IZUMO1, ANKRD30B, TTC6, STK31, POTEI, SLC36A3,
MORN3, AC073333.1, GSTO2, ADAM3A, KCNV1, TMPRSS12, CYP2B7P, CDC20B, XKR9, FCRL2, ZNF713, AICDA, CTRC, ARHGAP15, BORCS8, ZNF492, LRRD1, CLNK, NME7, IAPP, RIPPLY3, SPC25, CRYBB2P1, ZNF826P, TTYH1,
ITK, DMBT1L1, TSLIG3C, PPP5D1P, DISP2, HERC2P8, HERC2P5, ZNF429, PCDHA4, RP11-47I22.4, STMND1, ZNF26, CDKL5, RP11-574M7.1, RP11-153I24.5, C2orf81, KIF6, FRRS1L, XKR4, DNAH7, SLFN12L, AL136097.1, RNF222, KCNJ15, SPMIP5,
WHAMMP3, PLPP2, ZNF506, PGBD4, ZNF70, RP11-153M7.3, CTB-134H23.3, SPATA6L, AC017081.1, AC017081.3, ZDHHC15, ZNF347, ARL11, RP11-483G21.3, PRR19, GRAMD4P3, GSG1, TCAF2, PCDHB1, OR4A14P, RP11-77H9.1, HELB, LDHAL6CP, PRLHR, TPTE2P2,
ZKSCAN3, SEPTIN14, EFCAB6, PTPN7, POLN, LCLAT1, SLC9A4, BCORP1, ANKRD36BP2, SLC4A8, SPIRE2, TSPAN10, KCNMB1, SAG, CCDC30, ZNF100, FAM221A, SPN, C2orf92, XRCC2, ZC3H11D, HTN1, MMS22L, CLEC2D, CFAP74,
ZNF493, DOCK8-AS1, NAALADL2, CA5A, ZNF519, HINFP, IL5RA, RP11-286N22.8, LLNLF-187D8.1, SLC4A5, ZNF726, KLRD1, ZNF382, METTL21A, SLCO1A2, RP11-503N18.5, TOGARAM2, SIGLEC10, CFAP69, PDE12, POTEH, HLA-DQA1, C12orf76, FAM227A, ODF2L,
ACBD7, AP006285.1, AP006285.2, ZNF670-ZNF695, ADGRF1, IRGM, CCDC122, NIBAN3, MCF2L2, RP11-52B19.10, ONECUT3, GPR26, INTU, GNRHR2, CDH7, PPIAL4G, C4orf36, MGAT4C, PXYLP1, KYNU, BCAS4, FSIP2, CATSPERB, ZNF483, RP11-111M22.2,
GDPGP1, CTCFL, BCL2L15, UGT2B15, RP11-192H23.4, CEP43, CHRNA7, SLC22A20P, PARP15, NOPCHAP1, PLEKHS1, TCTN1, OR10C1, ACTG1P9, GALR1, CAPS, HOATZ, MTRFR, UGT8, METTL8, LRRC57, ZNF681, WDPCP, TMPRSS11B, ZNF200,
SHISA9, ASB3, LINC03042, ATXN3, CATSPER2, CFAP107, DNAAF1, FRK, SPATA31C1, DRAXIN, ZNF101, ZSCAN30, GPR82, RP11-375N15.1, ZNF225, AP1S3, POU2AF1, CDKL1, SLC44A3-AS1, RPAP2, CSF2RA, CYP27C1, RILPL2, SFT2D2, SSTR2

Transcription factor: ZNF66 (zinc finger protein 66)
